Relations of Homo sapiens TMEM239 in curated interaction databases, through Pathway Commons

TMEM239 interacts with AQP6 (IntAct/BioGRID) [PMID 32296183]; ATF7 (IntAct/BioGRID) [PMID 25416956]; CD79A (IntAct/BioGRID) [PMID 32296183]; CLDN20 (IntAct/BioGRID) [PMID 32296183]; CLRN1 (IntAct/BioGRID) [PMID 32296183]; COQ8A (IntAct/BioGRID) [PMID 25416956, 25910212]; CREB3L1 (IntAct/BioGRID) [PMID 32296183]; CREB3L3 (IntAct/BioGRID) [PMID 32296183]; CXCL16 (BioGRID) [PMID 25416956, 32296183]; DARS2 (IntAct/BioGRID) [PMID 32296183]; DCUN1D1 (IntAct/BioGRID) [PMID 32296183]; EBP (IntAct/BioGRID) [PMID 32296183]; EMP1 (IntAct/BioGRID) [PMID 32296183]; FAM174A (IntAct/BioGRID) [PMID 32296183]; FBXL19 (IntAct/BioGRID) [PMID 32296183]; FFAR2 (IntAct/BioGRID) [PMID 32296183]; FGD2 (IntAct/BioGRID) [PMID 25416956]; FKBP7 (IntAct/BioGRID) [PMID 32296183]; FTHL17 (IntAct/BioGRID) [PMID 32296183]; FXYD6 (IntAct/BioGRID) [PMID 32296183]; GJA8 (IntAct/BioGRID) [PMID 32296183]; GPR101 (IntAct/BioGRID) [PMID 32296183]; GPR151 (IntAct/BioGRID) [PMID 32296183]; GPR42 (IntAct/BioGRID) [PMID 32296183]; HTT (IntAct) [PMID 32814053].
TMEM239 interacts with LENG1 (IntAct/BioGRID) [PMID 25416956]; LNX1 (IntAct/BioGRID) [PMID 32296183]; MFSD14B (IntAct/BioGRID) [PMID 32296183]; MIEF2 (IntAct/BioGRID) [PMID 32296183]; MPP1 (IntAct/BioGRID) [PMID 32296183]; MS4A3 (IntAct/BioGRID) [PMID 32296183]; MTIF3 (IntAct/BioGRID) [PMID 32296183]; MTURN (IntAct/BioGRID) [PMID 32296183]; MYG1 (IntAct/BioGRID) [PMID 25416956]; NTAQ1 (IntAct/BioGRID) [PMID 25416956]; OCIAD1 (IntAct/BioGRID) [PMID 32296183]; ODF4 (IntAct/BioGRID) [PMID 32296183]; OTULIN (IntAct/BioGRID) [PMID 32296183]; PDCD1LG2 (IntAct/BioGRID) [PMID 32296183]; PNKP (IntAct/BioGRID) [PMID 32296183]; POLI (IntAct/BioGRID) [PMID 25416956]; PSCA (BioGRID) [PMID 32296183]; REEP2 (IntAct/BioGRID) [PMID 32296183]; RETREG3 (IntAct/BioGRID) [PMID 32296183]; S100B (IntAct/BioGRID) [PMID 26871637]; SCAND1 (IntAct/BioGRID) [PMID 32296183]; SCN3B (IntAct/BioGRID) [PMID 32296183]; SDCBP (IntAct/BioGRID) [PMID 25416956, 32296183]; SENP2 (IntAct/BioGRID) [PMID 25416956, 32296183]; SERINC2 (BioGRID) [PMID 32296183].
TMEM239 interacts with SLC10A1 (IntAct/BioGRID) [PMID 32296183]; SLC10A6 (IntAct/BioGRID) [PMID 32296183]; SLC18A1 (IntAct/BioGRID) [PMID 32296183]; SLC34A2 (IntAct/BioGRID) [PMID 32296183]; SLC35C2 (IntAct/BioGRID) [PMID 32296183]; SNX1 (IntAct/BioGRID) [PMID 32296183]; SNX2 (IntAct/BioGRID) [PMID 32296183]; SPG21 (IntAct/BioGRID) [PMID 32296183]; SSMEM1 (IntAct/BioGRID) [PMID 32296183]; SYT16 (IntAct/BioGRID) [PMID 32296183]; TBRG4 (IntAct/BioGRID) [PMID 32296183]; TIMMDC1 (IntAct/BioGRID) [PMID 32296183]; TMEM248 (IntAct/BioGRID) [PMID 32296183]; TMEM31 (BioGRID) [PMID 32296183]; TMX2 (IntAct/BioGRID) [PMID 32296183]; TRHR (IntAct/BioGRID) [PMID 32296183]; UBASH3A (IntAct/BioGRID) [PMID 32296183]; USP5 (IntAct/BioGRID) [PMID 25416956, 32296183].